Organism: Caenorhabditis elegans
Source: WormEnrichr library Coexpression Predicted GO Molecular Function 2018
Set type: genes predicted for the term from their co-expression with genes already linked to it

Genes (131):
abi-1, act-2, air-1, aka-1, aptf-3, ari-1.4, atx-3, bath-41, bath-42, bub-3, C01G5.5, C27D9.1, cdc-25.1, cdc-48.1, cdk-1, ced-3, cgh-1, cpar-1, cpb-3, cpna-3, cup-5, cyb-1, cyb-2.1, cyb-2.2, daf-18,
daz-1, drsh-1, dscc-1, dut-1, dvc-1, edc-3, eif-2A, ergo-1, F40F8.11, F52B5.2, F56F11.4, fem-2, fsn-1, gla-3, gld-3, glh-3, glp-1, gna-2, gphr-1, hop-1, icp-1, ify-1, ima-1, ima-2, imb-2,
inx-14, inx-22, K12D12.5, kin-4, lag-1, lex-1, lin-54, marc-3, mcm-10, mct-5, mdt-8, mei-1, mei-2, mes-1, mex-1, mex-5, mex-6, mig-5, mlh-1, mom-2, mop-25.3, mre-11, npp-19, npp-9, nse-1,
oma-2, ooc-3, orc-1, orc-5, pak-2, pash-1, patr-1, pcn-1, pgap-1, pie-1, pigv-1, plk-1, pold-1, pos-1, puf-3, puf-6, puf-7, rad-51, ran-1, rbg-3, rcor-1, rfc-3, rga-3, rnp-8, rpb-3,
rpt-1, rpt-2, rpt-5, samp-1, sel-10, slx-1, snpc-1.2, spd-2, spn-4, sqv-7, srgp-1, sup-17, T12C9.7, tbb-1, tbc-2, tbg-1, tbp-1, tdpt-1, tpxl-1, tsp-12, uba-1, ubc-25, ubq-1, ufd-3, wago-1,
wdr-4, wee-1.3, zipt-11, zipt-2.4, zipt-7.1, zyg-11

Gene set: mRNA 3'-UTR binding (GO:0003730)
